PRDM15 (Homo sapiens): relations recorded in curated interaction databases

PRDM15 interacts with ABT1 (BioGRID) [PMID 33961781]; ANOS1 (BioGRID) [PMID 33961781]; CPNE2 (BioGRID) [PMID 35831314]; DGCR8 (BioGRID) [PMID 33961781]; ESR2 (BioGRID) [PMID 29509190]; FGFBP1 (BioGRID) [PMID 33961781]; GLI4 (BioGRID) [PMID 33961781]; GNL3 (BioGRID) [PMID 33961781]; GPATCH4 (BioGRID) [PMID 33961781]; H1-1 (IntAct/BioGRID) [PMID 26186194, 28514442, 33961781]; H1-2 (BioGRID) [PMID 33961781]; H1-3 (BioGRID) [PMID 33961781]; H1-4 (BioGRID) [PMID 33961781]; H1-5 (IntAct/BioGRID) [PMID 30021884]; H1-7 (BioGRID) [PMID 33961781]; H2AB2 (BioGRID) [PMID 33961781]; H2AB3 (BioGRID) [PMID 33961781]; H2AC11 (BioGRID) [PMID 33961781]; H2AC13 (BioGRID) [PMID 33961781]; H2AC15 (BioGRID) [PMID 33961781]; H2AC16 (BioGRID) [PMID 33961781]; H2AC17 (BioGRID) [PMID 33961781]; H2BC10 (IntAct/BioGRID) [PMID 25281560]; H2BC4 (IntAct/BioGRID) [PMID 25281560]; H2BC6 (IntAct/BioGRID) [PMID 25281560].
PRDM15 interacts with H2BC7 (IntAct/BioGRID) [PMID 25281560]; H2BC8 (IntAct/BioGRID) [PMID 25281560]; H3-3A (BioGRID) [PMID 36089195]; H3-3B (BioGRID) [PMID 36089195]; H3C1 (BioGRID) [PMID 36089195]; H3C10 (BioGRID) [PMID 36089195]; H3C11 (BioGRID) [PMID 36089195]; H3C12 (BioGRID) [PMID 36089195]; H3C2 (BioGRID) [PMID 36089195]; H3C3 (BioGRID) [PMID 36089195]; H3C4 (BioGRID) [PMID 36089195]; H3C6 (BioGRID) [PMID 36089195]; H3C7 (BioGRID) [PMID 36089195]; H3C8 (BioGRID) [PMID 36089195]; HNRNPL (BioGRID) [PMID 28611215]; ILF3 (BioGRID) [PMID 33961781]; LARP7 (BioGRID) [PMID 33961781]; LIN28B (BioGRID) [PMID 33961781]; LLPH (BioGRID) [PMID 33961781]; LYAR (BioGRID) [PMID 33961781]; MAGEB2 (BioGRID) [PMID 33961781]; MINK1 (BioGRID) [PMID 35831314]; NEIL1 (BioGRID) [PMID 33961781]; NFATC1 (IntAct/BioGRID) [PMID 25609649]; NFATC2 (BioGRID) [PMID 27637333].
PRDM15 interacts with NPM3 (BioGRID) [PMID 33961781]; OASL (BioGRID) [PMID 33961781]; PRKCSH (IntAct/BioGRID) [PMID 30021884]; PRKRA (BioGRID) [PMID 33961781]; PRNP (BioGRID) [PMID 36543142]; PRR11 (IntAct/BioGRID) [PMID 26186194, 28514442, 33961781]; PURG (BioGRID) [PMID 33961781]; RBM4B (BioGRID) [PMID 33961781]; RNF151 (BioGRID) [PMID 33961781]; RPL11 (BioGRID) [PMID 33961781]; RPL13 (BioGRID) [PMID 33961781]; RPL13A (BioGRID) [PMID 33961781]; RPL19 (BioGRID) [PMID 33961781]; RPL23A (BioGRID) [PMID 33961781]; RPL23AP32 (BioGRID) [PMID 33961781]; RPL26 (BioGRID) [PMID 33961781]; RPL28 (BioGRID) [PMID 33961781]; RPL3 (BioGRID) [PMID 33961781]; RPL30 (IntAct/BioGRID) [PMID 28514442, 33961781]; RPL31 (BioGRID) [PMID 33961781]; RPL37A (BioGRID) [PMID 33961781]; RPL4 (BioGRID) [PMID 33961781]; RPL7A (BioGRID) [PMID 33961781]; RPL8 (BioGRID) [PMID 33961781]; RPLP0 (BioGRID) [PMID 33961781].
PRDM15 interacts with RPS10 (BioGRID) [PMID 33961781]; RPS16 (BioGRID) [PMID 33961781]; RPS19 (BioGRID) [PMID 33961781]; RPS3 (BioGRID) [PMID 33961781]; RPS6 (BioGRID) [PMID 33961781]; RPS9 (BioGRID) [PMID 33961781]; RPSA (BioGRID) [PMID 33961781]; RSL1D1 (BioGRID) [PMID 33961781]; SRP14 (BioGRID) [PMID 33961781]; SRPK3 (BioGRID) [PMID 33961781]; SRSF3 (BioGRID) [PMID 33961781]; SRSF4 (BioGRID) [PMID 33961781]; SRSF5 (BioGRID) [PMID 33961781]; SRSF6 (BioGRID) [PMID 33961781]; SURF6 (BioGRID) [PMID 33961781]; YBX2 (BioGRID) [PMID 33961781]; ZBTB47 (BioGRID) [PMID 33961781]; ZC3H10 (BioGRID) [PMID 33961781]; ZC3HAV1 (IntAct/BioGRID) [PMID 28514442, 33961781]; ZNF2 (IntAct/BioGRID) [PMID 28514442, 33961781]; ZNF330 (BioGRID) [PMID 34079125]; ZNF48 (BioGRID) [PMID 33961781]; ZNF490 (IntAct/BioGRID) [PMID 28514442, 33961781].